# tubulin deacetylation

Organism: Rattus norvegicus
Source: Gene Ontology annotations
Aspect: biological process
Evidence codes: IDA direct assay

The removal of an acetyl group from tubulin. An acetyl group is CH3CO-, derived from acetic [ethanoic] acid.

Genes annotated directly (1):
- Sirt2 (sirtuin 2): involved in, IDA PMID:17344398

Identifier: GO:0090042
Parent terms: is a protein deacetylation
